Organism: Homo sapiens
Source: DSigDB
Evidence: text mining of abstracts

Genes named with it (1):
- NPHS1 (NPHS1 adhesion molecule, nephrin): PMID 23313363, 23099233, 21244607, 20464442, 24744215

Compound: Potassium citrate
